Organism: Homo sapiens
Source: miEAA, GO Annotations indirect mature

microRNAs (180):
hsa-let-7b-5p, hsa-miR-100-5p, hsa-miR-101-3p, hsa-miR-106a-5p, hsa-miR-106b-5p, hsa-miR-1238-3p, hsa-miR-1252-3p, hsa-miR-1273h-5p, hsa-miR-1292-3p, hsa-miR-130b-3p, hsa-miR-139-5p, hsa-miR-141-3p, hsa-miR-142-5p, hsa-miR-143-5p, hsa-miR-144-3p, hsa-miR-1470, hsa-miR-149-3p, hsa-miR-15a-5p, hsa-miR-15b-5p, hsa-miR-16-5p, hsa-miR-17-5p, hsa-miR-181b-2-3p, hsa-miR-181b-3p, hsa-miR-18b-3p, hsa-miR-1910-3p,
hsa-miR-195-5p, hsa-miR-19a-3p, hsa-miR-19b-3p, hsa-miR-200a-3p, hsa-miR-200b-3p, hsa-miR-200c-3p, hsa-miR-203a-3p, hsa-miR-205-5p, hsa-miR-20a-5p, hsa-miR-20b-5p, hsa-miR-219b-3p, hsa-miR-22-3p, hsa-miR-24-3p, hsa-miR-2467-3p, hsa-miR-26b-5p, hsa-miR-29b-2-5p, hsa-miR-300, hsa-miR-302f, hsa-miR-30b-3p, hsa-miR-30c-1-3p, hsa-miR-30c-2-3p, hsa-miR-3121-3p, hsa-miR-3187-3p, hsa-miR-3190-5p, hsa-miR-3198,
hsa-miR-323a-3p, hsa-miR-324-5p, hsa-miR-329-3p, hsa-miR-335-3p, hsa-miR-337-5p, hsa-miR-33a-5p, hsa-miR-3609, hsa-miR-362-3p, hsa-miR-3646, hsa-miR-3659, hsa-miR-3689a-3p, hsa-miR-3689b-3p, hsa-miR-3689c, hsa-miR-3692-3p, hsa-miR-375-3p, hsa-miR-377-5p, hsa-miR-378a-5p, hsa-miR-381-3p, hsa-miR-3941, hsa-miR-423-3p, hsa-miR-4257, hsa-miR-4284, hsa-miR-4287, hsa-miR-429, hsa-miR-4309,
hsa-miR-4420, hsa-miR-4435, hsa-miR-4455, hsa-miR-4464, hsa-miR-4469, hsa-miR-4485-3p, hsa-miR-4529-5p, hsa-miR-4537, hsa-miR-454-3p, hsa-miR-455-3p, hsa-miR-4649-3p, hsa-miR-4653-3p, hsa-miR-4658, hsa-miR-4667-3p, hsa-miR-4668-5p, hsa-miR-4682, hsa-miR-4685-3p, hsa-miR-4686, hsa-miR-4700-3p, hsa-miR-4722-5p, hsa-miR-4728-5p, hsa-miR-4733-5p, hsa-miR-4748, hsa-miR-4768-3p, hsa-miR-4768-5p,
hsa-miR-4775, hsa-miR-4789-3p, hsa-miR-4796-3p, hsa-miR-4798-5p, hsa-miR-490-3p, hsa-miR-496, hsa-miR-5003-3p, hsa-miR-519a-3p, hsa-miR-519b-3p, hsa-miR-519c-3p, hsa-miR-519d-3p, hsa-miR-526b-3p, hsa-miR-548a-3p, hsa-miR-548aa, hsa-miR-548ac, hsa-miR-548ah-5p, hsa-miR-548ap-3p, hsa-miR-548ar-3p, hsa-miR-548az-3p, hsa-miR-548bb-3p, hsa-miR-548d-3p, hsa-miR-548e-3p, hsa-miR-548f-3p, hsa-miR-548h-3p, hsa-miR-548t-3p,
hsa-miR-548z, hsa-miR-5590-3p, hsa-miR-5681b, hsa-miR-5693, hsa-miR-574-5p, hsa-miR-582-5p, hsa-miR-590-3p, hsa-miR-603, hsa-miR-6086, hsa-miR-609, hsa-miR-635, hsa-miR-6499-3p, hsa-miR-6508-5p, hsa-miR-6511a-5p, hsa-miR-6516-5p, hsa-miR-653-3p, hsa-miR-659-3p, hsa-miR-665, hsa-miR-670-3p, hsa-miR-6740-5p, hsa-miR-6748-5p, hsa-miR-6772-5p, hsa-miR-6774-5p, hsa-miR-6776-5p, hsa-miR-6779-5p,
hsa-miR-6780a-5p, hsa-miR-6785-5p, hsa-miR-6787-3p, hsa-miR-6788-5p, hsa-miR-6790-5p, hsa-miR-6799-5p, hsa-miR-6828-3p, hsa-miR-6833-3p, hsa-miR-6840-3p, hsa-miR-6845-3p, hsa-miR-6849-3p, hsa-miR-6867-3p, hsa-miR-6869-5p, hsa-miR-6873-3p, hsa-miR-6882-5p, hsa-miR-6883-5p, hsa-miR-708-3p, hsa-miR-7106-5p, hsa-miR-7113-3p, hsa-miR-767-3p, hsa-miR-7851-3p, hsa-miR-7856-5p, hsa-miR-8055, hsa-miR-8067, hsa-miR-8081,
hsa-miR-8084, hsa-miR-8088, hsa-miR-887-5p, hsa-miR-93-5p, hsa-miR-942-5p

microRNA set: regulation of protein tyrosine kinase activity (GO:0061097)
